Organism: Homo sapiens
Source: Harmonizome dataset Pathway Commons Protein-Protein Interactions
Set type: interacting protein
Association: protein-protein associations from low-throughput or high-throughput protein-protein interaction data
Measurement: association by data aggregation

Genes (2012):
AARS1, AARS2, AASS, ABCB7, ABCE1, ABCF1, ABI1, ABR, ACACA, ACAD9, ACADVL, ACAP2, ACAT1, ACIN1, ACLY, ACO2, ACOT11, ACOT13, ACOT9, ACP1, ACSF2, ACSL1, ACSL3, ACSL4, ACSM3,
ACTB, ACTBL2, ACTC1, ACTN1, ACTN4, ACTR2, ACTR3, ADAM10, ADAMTSL4, ADRM1, AFDN, AFG3L2, AGFG1, AGK, AGO2, AGO3, AGO4, AGPS, AHCYL1, AHCYL2, AHNAK, AIDA, AIFM1, AIMP2, AK2,
AKAP8, AKAP8L, AKR1C1, AKR7A2, AKT1S1, ALB, ALDH18A1, ALDH1B1, ALDH1L2, ALDH2, ALDH3A2, ALDOA, ALKBH7, ALYREF, AMOT, ANAPC7, ANKFY1, ANKHD1, ANKRD11, ANKRD17, ANP32B, ANXA1, ANXA11, ANXA2, ANXA3,
ANXA4, ANXA5, ANXA6, ANXA7, ANXA9, AP1G1, AP1M2, AP1S1, AP2A1, AP2A2, AP2B1, AP2M1, AP2S1, AP3B1, AP3D1, AP3M1, AP3S1, APMAP, APOBEC3C, APOE, APPL2, APRT, AQR, ARAF, ARAP1,
ARAP3, ARCN1, ARF1, ARF4, ARF5, ARF6, ARFGEF1, ARFGEF2, ARFRP1, ARHGAP1, ARHGAP17, ARHGAP18, ARHGAP35, ARHGAP8, ARHGEF1, ARHGEF10L, ARHGEF2, ARHGEF26, ARL1, ARL15, ARL2, ARL5A, ARL6IP1, ARL8A, ARL8B,
ARPC3, ARPC4, ARSB, ASAH1, ASB10, ASB14, ASB18, ASB3, ASNS, ASPRV1, ASPSCR1, ATAD3A, ATAD3B, ATG3, ATG5, ATG7, ATM, ATP1A1, ATP1B3, ATP2A2, ATP2B4, ATP5F1A, ATP5F1B, ATP5F1C, ATP5ME,
ATP5MG, ATP5PB, ATP5PD, ATP5PO, ATP6AP1, ATP6AP2, ATP6V0C, ATP6V0D1, ATP6V1A, ATP6V1B2, ATP6V1C1, ATP6V1C2, ATP6V1D, ATP6V1E1, ATP6V1G1, ATP6V1H, ATP9A, ATR, ATXN2L, AUP1, B3GNT1, BAG2, BAG6, BAIAP2, BARD1,
BAZ1A, BAZ1B, BCAP29, BCAP31, BCAS2, BCCIP, BCL2L1, BCLAF1, BET1, BICD2, BIN1, BIRC2, BLM, BLOC1S1, BLOC1S2, BLOC1S4, BLOC1S5, BLOC1S6, BLVRB, BMI1, BMP2K, BMS1, BNIP1, BOLA2, BRI3BP,
BRIX1, BROX, BUB3, BYSL, BZW2, C1QBP, C8orf33, CAB39, CACYBP, CAD, CADPS2, CALM1, CALML3, CALML5, CALR, CALU, CAND1, CANX, CAP1, CAPN1, CAPNS1, CAPRIN1, CAPZA1, CAPZB, CASC3,
CASK, CBL, CBX1, CBX3, CCAR1, CCDC50, CCDC9, CCNC, CCND1, CCT2, CCT3, CCT4, CCT5, CCT6A, CCT7, CCT8, CD2AP, CDC23, CDC27, CDC40, CDC42, CDC42BPB, CDC42BPG, CDC42SE2, CDC5L,
CDIPT, CDK1, CDK11A, CDK19, CDK4, CDK5, CDSN, CELF2, CENPV, CERS1, CFL1, CHAMP1, CHCHD1, CHCHD3, CHD3, CHD4, CHEK1, CHLSN, CHMP1A, CHMP1B, CHMP2A, CHMP4B, CHMP5, CHMP6, CHP1,
CHTOP, CIB1, CIP2A, CIRBP, CISD2, CKAP5, CLASP2, CLCC1, CLCN7, CLIC1, CLIC2, CLIC5, CLINT1, CLN5, CLNS1A, CLPB, CLPTM1, CLPX, CLTA, CLTB, CLTC, CNBP, CNN2, CNOT1, CNPY3,
COASY, COG3, COG4, COG5, COL4A5, COMMD3, COMT, COPA, COPB1, COPB2, COPE, COPG1, COPS5, COPZ1, COQ8A, CORO1B, CORO1C, COX4I1, CPLX1, CPNE1, CPNE3, CPSF6, CPSF7, CPT2, CRKL,
CRNKL1, CS, CSE1L, CSNK1A1, CSNK1D, CSNK2A1, CSNK2A2, CSNK2B, CSTF1, CTNNB1, CTNND1, CTSA, CTSD, CTSH, CTTNBP2, CTTNBP2NL, CUL1, CUL3, CUL4B, CUX1, CWC15, CWC22, CYB5R3, CYCS, CYP51A1,
DAB2, DAP3, DARS1, DAZAP1, DBN1, DBT, DCAF1, DCAF10, DCTN2, DCTN3, DDB1, DDOST, DDX1, DDX17, DDX18, DDX20, DDX21, DDX27, DDX28, DDX39A, DDX39B, DDX3X, DDX3Y, DDX42, DDX47,
DDX5, DDX50, DDX54, DDX6, DECR1, DEK, DGKK, DGKQ, DHCR7, DHRS7, DHRS7B, DHX15, DHX16, DHX30, DHX8, DHX9, DIAPH1, DIDO1, DIMT1, DKC1, DLD, DNAH2, DNAJA1, DNAJA2, DNAJA3,
DNAJB1, DNAJB11, DNAJB12, DNAJB6, DNAJC7, DNM1L, DNM2, DNMBP, DNMT1, DOCK1, DOCK5, DOCK6, DOP1B, DPM1, DPP3, DRG1, DSC1, DST, DTNBP1, DUSP3, DYNC1H1, DYNC1I2, DYNC1LI1, DYNC1LI2, DYNLL1,
DYNLRB1, EBNA1BP2, ECH1, ECI1, ECPAS, ECSIT, ECT2, EDC4, EEF1A1, EEF1A1P5, EEF1B2, EEF1D, EEF1E1, EEF1G, EEF2, EFTUD2, EGFR, EHD1, EHD4, EHMT1, EHMT2, EIF2B1, EIF2B2, EIF2B3, EIF2B4,
EIF2B5, EIF2D, EIF2S1, EIF2S3, EIF3A, EIF3B, EIF3C, EIF3D, EIF3E, EIF3F, EIF3I, EIF3K, EIF3L, EIF4A1, EIF4A3, EIF4B, EIF4E, EIF4G1, EIF4G2, EIF4G3, EIF4H, EIF5, EIF5B, ELAVL1, ELMO3,
EMD, EME1, EMG1, ENO1, EP400, EPB41, EPB41L2, EPB41L5, EPHA2, EPHB2, EPHX1, EPN1, EPPK1, EPRS1, EPS15, EPS15L1, EPS8, EPS8L2, EPS8L3, ERAL1, ERBB3, ERBIN, ERCC1, ERCC4, ERGIC1,
ERGIC2, ERGIC3, ERH, ERLIN1, ERLIN2, ESD, ESR1, ESYT1, ESYT2, ETF1, ETFA, EWSR1, EXOC1, EXOC2, EXOC3, EXOC4, EXOC5, EXOC6, EXOC7, EXOC8, EXOSC10, EXOSC2, EXOSC3, EXOSC6, EXPH5,
F7, FABP5, FAF2, FANCD2, FAR1, FARS2, FARSA, FARSB, FASN, FASTKD1, FASTKD2, FAU, FBL, FBXO45, FDFT1, FEN1, FERMT1, FERMT3, FGD3, FGD4, FGFR1OP2, FIG4, FKBP4, FLAD1, FLG,
FLII, FLNA, FLNB, FLNC, FLOT1, FLOT2, FMR1, FN1, FNBP1L, FRMPD3, FSCN1, FTSJ3, FUBP1, FUBP3, FUS, FYTTD1, G3BP1, G3BP2, G6PD, GAA, GADD45GIP1, GALC, GALE, GALK1, GANAB,
GAPDH, GAPVD1, GAR1, GART, GBA1, GBF1, GCC2, GCN1, GDI2, GDPD1, GET4, GID8, GIGYF2, GLDC, GLRX3, GLUD1, GLYR1, GM2A, GMPS, GNA11, GNAI1, GNAI2, GNAI3, GNAQ, GNAS,
GNB1, GNB1L, GNB2, GNB4, GNL2, GNL3, GNPAT, GOLGA2, GOLGA7, GOLIM4, GOLPH3, GOLPH3L, GOLT1B, GOPC, GOSR1, GOSR2, GP1BB, GPAT4, GPRC5A, GRB2, GRIPAP1, GRPEL1, GRSF1, GRTP1, GRWD1,
GSK3B, GSN, GSTK1, GSTO1, GSTP1, GTF2B, GTF2I, GTPBP1, GTPBP10, GTPBP4, GTSE1, H1-10, H1-2, H1-4, H1-5, H2AC1, H2AC4, H2AC7, H2AX, H2AZ2, H2BC11, H2BC12, H2BC12L, H2BC13, H2BC7,
H3-4, H3C2, H4C6, HACD3, HADHA, HARS2, HAUS1, HAUS3, HAX1, HBA2, HBE1, HBG1, HBG2, HBZ, HCFC1, HDAC1, HDAC2, HDAC5, HDGF, HDHD5, HEATR1, HECTD1, HERC2, HGS, HIP1,
HIP1R, HK1, HK2, HLA-B, HLA-C, HM13, HMGA1, HMGB1, HMGB2, HNRNPA0, HNRNPA1, HNRNPA1L2, HNRNPA2B1, HNRNPA3, HNRNPAB, HNRNPC, HNRNPD, HNRNPDL, HNRNPF, HNRNPH1, HNRNPH2, HNRNPH3, HNRNPK, HNRNPL, HNRNPM,
HNRNPR, HNRNPU, HNRNPUL1, HOOK1, HOOK2, HP, HP1BP3, HSD17B10, HSD17B12, HSP90AA1, HSP90AB1, HSPA1B, HSPA1L, HSPA4, HSPA4L, HSPA5, HSPA8, HSPA9, HSPB1, HSPD1, HSPE1, HSPG2, HSPH1, HTT, HUWE1,
IARS1, IDI1, IGF2BP1, IGF2BP2, IGF2BP3, IGF2R, IGHA1, IGHG1, IGHM, IGKV1-5, IGLC1, ILF2, ILF3, ILK, ILKAP, IMMT, IMPDH2, INPPL1, INTS1, INTS10, INTS13, INTS14, INTS15, IPCEF1, IPO4,
IPO5, IPO7, IPO8, IQGAP1, IQGAP2, IQGAP3, IRF9, IRS4, ISCA1, IST1, ITGA4, ITGA5, ITGAV, ITGB1, ITPK1, ITSN2, IVNS1ABP, JAK1, JUP, KANK2, KARS1, KCTD6, KEAP1, KHDRBS1, KHSRP,
KIAA0930, KIAA1671, KIDINS220, KIF11, KIF14, KIF1A, KIF20B, KIF2A, KIF2C, KIF4A, KIF5B, KIFC1, KLC1, KLC2, KLC4, KLHDC2, KNDC1, KNTC1, KPNA1, KPNA2, KPNA3, KPNA4, KPNB1, KRT1, KRT10,
KRT14, KRT16, KRT18, KRT19, KRT2, KRT31, KRT4, KRT5, KRT6A, KRT8, KRT9, LACTB, LAMP1, LAMP2, LAMTOR3, LANCL1, LARP1, LARP4, LARS1, LASP1, LCP1, LDHA, LDHB, LEMD2, LEMD3,
LETM1, LGALS1, LGALS7B, LGMN, LGR5, LIN7C, LMAN2, LMBR1, LMNA, LMNB1, LMO7, LONP1, LPCAT1, LRBA, LRCH4, LRP10, LRPPRC, LRRC1, LRRC59, LSG1, LSM12, LSM3, LUC7L3, LUZP2, LYAR,
LYN, LYPLA1, MACF1, MACROD1, MACROH2A1, MAD2L1, MAD2L2, MAGED1, MAGOH, MAGOHB, MALSU1, MAP1S, MAP2K2, MAP2K3, MAP2K4, MAP3K5, MAP4, MAP4K4, MAPK1, MAPK13, MAPK14, MAPK3, MAPK7, MAPK8, MAPK8IP3,
MAPKAPK2, MAPKAPK3, MAPRE1, MARK2, MARS1, MATR3, MAZ, MBNL1, MCAT, MCCC2, MCM2, MCM3, MCM5, MCM6, MCM7, MCMBP, MCU, MDC1, MDH2, MDN1, ME2, MED12, MED13, MED13L, MED14,
MED15, MED16, MED17, MED20, MED23, MED24, MED25, MED26, MED27, MED29, MED4, MED8, MED9, MEMO1, METTL17, MIDEAS, MIF, MKI67, MKLN1, MLKL, MMAB, MMP2, MMUT, MOB1B, MOB4,
MOGS, MON2, MOSPD2, MOV10, MPHOSPH9, MPP1, MRE11, MRM1, MRM3, MRPL1, MRPL10, MRPL11, MRPL12, MRPL13, MRPL14, MRPL15, MRPL16, MRPL17, MRPL18, MRPL19, MRPL2, MRPL20, MRPL21, MRPL22, MRPL24,
MRPL27, MRPL28, MRPL3, MRPL32, MRPL37, MRPL39, MRPL4, MRPL40, MRPL41, MRPL43, MRPL44, MRPL46, MRPL47, MRPL48, MRPL49, MRPL50, MRPL51, MRPL54, MRPL55, MRPL58, MRPL9, MRPS10, MRPS11, MRPS14, MRPS15,
MRPS16, MRPS17, MRPS18A, MRPS18B, MRPS2, MRPS21, MRPS22, MRPS23, MRPS24, MRPS25, MRPS26, MRPS27, MRPS28, MRPS30, MRPS31, MRPS34, MRPS35, MRPS5, MRPS6, MRPS7, MRPS9, MRRF, MRTO4, MSH2, MSH3,
MSN, MTDH, MTG1, MTHFD1, MTIF2, MTOR, MTPAP, MTRES1, MTREX, MTX1, MUS81, MVB12A, MVP, MYBBP1A, MYCBP, MYCBP2, MYH10, MYH11, MYH14, MYH9, MYL12B, MYL4, MYL6, MYL6B, MYO18A,
MYO1B, MYO1C, MYO6, MYO7B, MYOF, NAA15, NAA38, NAAA, NACA, NAGLU, NAPA, NAPG, NARS1, NAT10, NCAPD3, NCAPG, NCBP1, NCCRP1, NCLN, NCSTN, NDUFA13, NDUFA2, NDUFA5, NDUFA9, NDUFAF3,
NDUFAF7, NDUFS1, NDUFS2, NDUFS3, NDUFS8, NDUFV1, NDUFV2, NECAP2, NEDD1, NEK6, NEK9, NET1, NEU1, NF1, NF2, NFE2L2, NGRN, NHP2, NIBAN2, NIPSNAP1, NIPSNAP2, NKIRAS2, NLRX1, NME4, NOA1,
NOMO1, NONO, NOP2, NOP53, NOP56, NOP58, NPM1, NQO1, NRAS, NRBP1, NRF1, NSDHL, NSF, NSMCE3, NSUN2, NSUN4, NTPCR, NUCLEOLIN, NUDC, NUDT21, NUMA1, NUP153, NUP155, NUP188, NUP205,
NUP210, NUP214, NUP50, NUP93, OAT, OLA1, OSBP, OSBPL10, OSBPL11, OSBPL3, OSBPL8, OSBPL9, OTUD1, OXA1L, OXSR1, PA2G4, PABPC1, PABPC4, PACSIN2, PAFAH1B2, PAFAH1B3, PAICS, PARP1, PARS2, PAXIP1,
PCBD1, PCBP1, PCBP2, PCCB, PCM1, PCMT1, PCNA, PCTP, PCYOX1, PDAP1, PDCD10, PDCD4, PDCD5, PDCD6, PDCD6IP, PDHA1, PDHB, PDIA6, PDK3, PDLIM5, PDS5A, PDS5B, PDZD8, PELP1, PES1,
PFAS, PFDN2, PFKL, PFKP, PFN1, PGK1, PGRMC1, PGRMC2, PHB1, PHB2, PHF5A, PHGDH, PHLDA2, PHLDA3, PI4KA, PICALM, PICK1, PIK3C2B, PIK3R1, PIK3R2, PIK3R4, PIKFYVE, PIN1, PINK1, PITPNA,
PITPNB, PITPNM1, PKM, PKN2, PLA2G4A, PLA2G4B, PLEC, PLEK2, PLEKHA1, PLEKHA2, PLEKHA5, PLEKHA7, PLEKHF2, PLEKHG3, PLEKHH1, PLIN3, PLK1, PLOD1, PLRG1, PLS1, PMF1, PMPCA, PMPCB, PMVK, PNMA2,
PNN, PNP, PNPT1, POF1B, POGZ, POLDIP2, POLDIP3, POLR1A, POLR1B, POLR1C, POLR2A, POLR2B, POLR2C, POLR2E, POLRMT, POP1, PPA1, PPIA, PPID, PPIE, PPIH, PPIL1, PPM1A, PPM1B, PPP1CA,
PPP1CB, PPP1CC, PPP1R7, PPP1R9B, PPP2CA, PPP2R1A, PPP2R1B, PPP2R2A, PPP2R3A, PPP2R5E, PPP4R3A, PPP5C, PPP6C, PPT1, PRAF2, PRDX1, PRDX2, PRDX3, PRDX4, PRDX5, PRDX6, PRKAA1, PRKAB1, PRKAG1, PRKAR2A,
PRKCB, PRKCD, PRKCI, PRKDC, PRKN, PRMT1, PRMT5, PRORP, PRP4K, PRPF19, PRPF3, PRPF4, PRPF8, PRPS2, PRRC2C, PSAP, PSEN1, PSIP1, PSMA1, PSMA2, PSMA3, PSMA4, PSMA5, PSMA6, PSMA7,
PSMB1, PSMB2, PSMB3, PSMB4, PSMB5, PSMB6, PSMC5, PSMC6, PSMD11, PSMD12, PSMD13, PSMD2, PSMD3, PSMD9, PSME3, PSMG1, PSMG2, PTBP1, PTCD1, PTCD3, PTGES2, PTGES3, PTK2, PTK2B, PTOV1,
PTP4A1, PTPN1, PTPN11, PTPN23, PTPN6, PTPN9, PTS, PUF60, PUM1, PUS1, PUSL1, PWP2, PYCR1, PYCR2, PYM1, QARS, QKI, QPCTL, RAB10, RAB11A, RAB11B, RAB13, RAB14, RAB17, RAB18,
RAB19, RAB1A, RAB1B, RAB20, RAB21, RAB23, RAB25, RAB2A, RAB33B, RAB35, RAB3GAP1, RAB3GAP2, RAB43, RAB4A, RAB5A, RAB5B, RAB5C, RAB6A, RAB7A, RAB8A, RAB9A, RABAC1, RABEP1, RABL2A, RABL3,
RABL6, RAC1, RAC2, RACGAP1, RACK1, RAD23B, RAD50, RAE1, RAI14, RALA, RALB, RALY, RAN, RANBP1, RANBP17, RANBP9, RANGAP1, RAP1A, RAP1B, RAP1GDS1, RAP2B, RAPGEF4, RARS1, RARS2, RASL11A,
RAVER1, RB1, RBBP4, RBBP7, RBFA, RBM10, RBM12, RBM14, RBM22, RBM28, RBM3, RBM39, RBM4, RBM45, RBM8A, RBMX, RBX1, RCC1, RCC1L, RCC2, RCN1, RCN2, RDH11, RDH13, RDX,
REPS1, RFC1, RFC3, RFC4, RFC5, RHEB, RHOA, RHOF, RHOG, RHOT1, RHOT2, RIC8A, RIF1, RIMS1, RIN1, RINT1, RIPK1, RIPK3, RMI1, RMI2, RMND1, RNF2, RNH1, RNPS1, ROCK1,
RPA1, RPA2, RPA3, RPL10, RPL10A, RPL11, RPL12, RPL13, RPL13A, RPL14, RPL15, RPL17, RPL18, RPL18A, RPL19, RPL21, RPL22, RPL23, RPL23A, RPL24, RPL26, RPL26L1, RPL27, RPL27A, RPL28,
RPL29, RPL3, RPL30, RPL31, RPL32, RPL34, RPL35, RPL35A, RPL36, RPL36A, RPL36AL, RPL37A, RPL38, RPL4, RPL5, RPL6, RPL7, RPL7A, RPL8, RPLP0, RPLP2, RPN1, RPN2, RPS10, RPS10P5,
RPS11, RPS12, RPS13, RPS14, RPS15, RPS15A, RPS16, RPS18, RPS19, RPS2, RPS20, RPS21, RPS23, RPS24, RPS25, RPS26, RPS27, RPS28, RPS3, RPS3A, RPS4X, RPS5, RPS6, RPS6KA1, RPS6KA3,
RPS6KA4, RPS6KA5, RPS7, RPS8, RPS9, RPSA, RPUSD3, RPUSD4, RRAS, RRAS2, RRP12, RRP1B, RSF1, RSL1D1, RSU1, RTCB, RTN3, RTN4, RTRAF, RUFY1, RUVBL1, RUVBL2, S100A7, S100A8, SACM1L,
SAP18, SAR1A, SAR1B, SARS1, SARS2, SART3, SASS6, SCAF1, SCAMP1, SCAMP2, SCAMP3, SCAMP4, SCAP, SCARB2, SCCPDH, SCFD1, SCFD2, SCO2, SCP2, SCRIB, SCYL1, SCYL2, SDCBP, SDF4, SDHA,
SDHB, SEC22B, SEC23A, SEC23B, SEC24C, SEC31A, SEC61A1, SEC61B, SEC61G, SEL1L, SELENBP1, SEPTIN10, SEPTIN11, SEPTIN14, SEPTIN2, SEPTIN7, SEPTIN8, SEPTIN9, SERPINA1, SERPINB4, SERPINB5, SET, SETDB1, SF1, SF3A1,
SF3A3, SF3B1, SF3B2, SF3B3, SFN, SFPQ, SFT2D2, SFT2D3, SFXN1, SGK3, SH2D3A, SH3BP1, SH3GL2, SH3GLB1, SH3GLB2, SHB, SHD, SHLD1, SHLD2, SHMT2, SHOC2, SIGMAR1, SIKE1, SIPA1, SIPA1L1,
SIRT7, SKP1, SLC25A1, SLC25A10, SLC25A11, SLC25A12, SLC25A13, SLC25A18, SLC25A22, SLC25A3, SLC25A33, SLC25A4, SLC25A5, SLC25A6, SLC2A1, SLC30A9, SLC3A2, SLC7A5, SLIRP, SLK, SLMAP, SLX1B, SLX4, SLX4IP, SMAD2,
SMAD4, SMAP2, SMARCA4, SMARCA5, SMC1A, SMC2, SMC3, SMC4, SMCHD1, SNAP23, SNAP29, SNAPIN, SND1, SNF8, SNPH, SNRNP200, SNRNP40, SNRNP70, SNRPA, SNRPA1, SNRPB, SNRPD1, SNRPD2, SNRPD3, SNRPE,
SNRPF, SNTB2, SNU13, SNW1, SNX1, SNX12, SNX13, SNX14, SNX15, SNX17, SNX2, SNX27, SNX3, SNX4, SNX5, SNX6, SNX7, SNX8, SNX9, SON, SPAG5, SPC25, SPECC1L, SPRYD3, SPTAN1,
SPTBN1, SPTLC1, SPTLC2, SQSTM1, SRI, SRM, SRP14, SRP68, SRP72, SRP9, SRPK1, SRPK2, SRPRB, SRRM1, SRRM2, SRSF1, SRSF10, SRSF12, SRSF2, SRSF3, SRSF4, SRSF5, SRSF6, SRSF7, SRSF8,
SRSF9, SSB, SSBP1, SSR1, SSRP1, SSX2IP, ST13, STAG1, STAM, STAMBPL1, STARD10, STARD5, STARD7, STAT1, STAT3, STAT5A, STAT5B, STAT6, STAU1, STEAP3, STIP1, STK24, STK38, STK39, STMN1,
STOM, STOML2, STON2, STRIP1, STRIP2, STRN, STRN3, STRN4, STT3A, STT3B, STX12, STX16, STX17, STX18, STX3, STX4, STX5, STX7, STXBP2, STXBP3, SUB1, SUCLA2, SUPT16H, SUPT5H, SUPV3L1,
SUZ12, SWAP70, SYK, SYNCRIP, SYNE2, SYNJ2BP, TAGLN2, TAOK1, TAOK3, TAP1, TAP2, TARDBP, TARS1, TARS2, TBC1D1, TBC1D10B, TBC1D15, TBC1D17, TBC1D4, TBC1D9B, TBCD, TBL2, TCEAL1, TCEAL2, TCEAL4,
TCERG1, TCOF1, TCP1, TEC, TECR, TEFM, TELO2, TERF2, TERF2IP, TEX10, TF, TFAM, TFB1M, TFRC, TGFBRAP1, TGM2, TGM3, THEM6, THNSL1, THRAP3, TIA1, TIAL1, TIMM21, TIMM44, TIMM50,
TJP1, TJP2, TK1, TKT, TLN1, TLN2, TM9SF1, TM9SF4, TMED1, TMED10, TMED9, TMEM160, TMEM161A, TMLHE, TMPO, TMX1, TNFAIP8, TNK1, TNPO1, TNRC6A, TNRC6B, TOM1, TOMM34, TOMM70, TOP1,
TOP2A, TOP2B, TOR1AIP1, TP53, TP53BP2, TPM3, TPR, TPX2, TRA2A, TRA2B, TRAFD1, TRAP1, TRAPPC3, TRAPPC4, TRAPPC5, TRIM21, TRIM24, TRIM28, TRIP12, TRIP13, TRMT10C, TRRAP, TRUB2, TSC1, TSC22D4,
TSG101, TSPYL1, TSR1, TTC19, TTC9C, TTI1, TTLL12, TUBA1A, TUBA1B, TUBA1C, TUBA3C, TUBA3E, TUBB, TUBB2A, TUBB2B, TUBB4A, TUBB4B, TUBB6, TUBGCP2, TUFM, TWNK, TXLNA, TXLNG, TXN, U2AF1,
U2AF2, U2SURP, UBAP2L, UBB, UBC, UBE2L3, UBE2M, UBE2N, UBE2NL, UBE2O, UBE3C, UBL5, UBR4, UBR5, UBTF, UCHL3, UCK2, UHRF1, ULK3, UNC45A, UNC93B1, UPF1, UQCRC1, UQCRC2, UQCRFS1,
URGCP, USE1, USH1C, USO1, USP11, USP15, USP39, USP4, USP7, USP8, USP9X, UTP18, UTP3, VAC14, VAMP3, VAMP7, VAMP8, VAPA, VAPB, VARS1, VARS2, VASP, VAT1, VAV2, VCAM1,
VCL, VCP, VDAC1, VDAC2, VDAC3, VIM, VIPAS39, VMA21, VPS11, VPS13D, VPS16, VPS18, VPS25, VPS26A, VPS28, VPS29, VPS33A, VPS33B, VPS35, VPS36, VPS37B, VPS39, VPS45, VPS4A, VPS4B,
VPS51, VPS52, VRK1, VTA1, VTI1A, VWA8, WASF2, WASH2P, WASHC2A, WASHC4, WASHC5, WASL, WDFY1, WDFY3, WDR18, WDR36, WDR5, WDR77, WLS, WRNIP1, XAB2, XIAP, XPO1, XPO4, XPO5,
XPO7, XPOT, XRCC5, XRCC6, YARS1, YARS2, YBX1, YBX3, YES1, YIF1A, YKT6, YME1L1, YTHDC1, YTHDF2, YWHAB, YWHAE, YWHAG, YWHAH, YWHAQ, YWHAZ, ZBTB16, ZC3H11A, ZC3H13, ZC3H14, ZC3H18,
ZC3HAV1, ZFPL1, ZFYVE1, ZMYM4, ZNF24, ZNF512B, ZNF644, ZRANB1, ZW10, ZWILCH, ZWINT, ZYX

Gene list: PGAM5
phosphoglycerate mutase family member 5.  (NCBI Entrez Gene Database, 192111)
Link: http://www.ncbi.nlm.nih.gov/gene/192111
